# increased susceptibility to injury

Organism: Mus musculus
Source: Mouse Genome Informatics, Mammalian Phenotype annotations of single-gene genotypes

greater than the normal reaction to trauma, especially that by physical means

Genes whose perturbation gives this phenotype (80):
- Slc29a1 (solute carrier family 29 (nucleoside transporters), member 1): Slc29a1<tm1Msg>/Slc29a1<tm1Msg> PMID:23603835
- Adm2 (adrenomedullin 2): Adm2<em1Zhan>/Adm2<em1Zhan> PMID:29980671
- BC028528 (cDNA sequence BC028528): BC028528<tm1.1Smoc>/BC028528<tm1.1Smoc> PMID:29999589
- Clic5 (chloride intracellular channel 5): Clic5<jbg>/Clic5<jbg> PMID:20335315
- Pdgfrb (platelet derived growth factor receptor, beta polypeptide): Pdgfrb<tm5Sor>/Pdgfrb<tm5Sor> PMID:11239463
- 9030622O22Rik (RIKEN cDNA 9030622O22 gene): 9030622O22Rik<em1Eem>/9030622O22Rik<em1Eem> PMID:30923168
- Cd59a (CD59a antigen): Cd59a<tm1Bpm>/Cd59a<tm1Bpm> PMID:19246097
- Litaf (LPS-induced TN factor): Litaf<tm1.1Ics>/Litaf<tm1.1Ics> PMID:22729949
- N4bp1 (NEDD4 binding protein 1): N4bp1<tm1.2Vmd>/N4bp1<tm1.2Vmd> PMID:32971525
- Mir204 (microRNA 204): Mir204<tm1Liam>/Mir204<tm1Liam> PMID:32487559; Mir204<tm1Liam>/Mir204<+> PMID:32487559
- Cgn (cingulin): Cgn<tm1.1Citi>/Cgn<tm1.1Citi> PMID:22946046
- Reg2 (regenerating islet-derived 2): Reg2<tm1Lchr>/Reg2<tm1Lchr> PMID:17133485
- Vstm4 (V-set and transmembrane domain containing 4): Vstm4<em1Gypk>/Vstm4<em1Gypk> PMID:31698979
- Erfe (erythroferrone): Erfe<tm1Lex>/Erfe<tm1Lex> PMID:24880340
- Synm (synemin, intermediate filament protein): Synm<tm1.1Ics>/Synm<tm1.1Ics> PMID:25179606
- Tmem106a (transmembrane protein 106A): Tmem106a<em1Cheyy>/Tmem106a<em1Cheyy> PMID:33006758
- Msn (moesin): Msn<tm1Sts>/Y PMID:18658275
- Klf11 (Kruppel-like transcription factor 11): Klf11<tm1Czs>/Klf11<tm1Czs> PMID:23555910
- Slu7 (SLU7 splicing factor homolog (S. cerevisiae)): Slu7<tm1a(KOMP)Wtsi>/Slu7<+> PMID:34170569
- Stk38 (serine/threonine kinase 38): Stk38<tm1Xen>/Stk38<tm1Xen> PMID:25981615
- Capn8 (calpain 8): Capn8<tm1Hiso>/Capn8<tm1Hiso> PMID:20686710; Capn8<tm2.1Hiso>/Capn8<tm2.1Hiso> PMID:20686710
- Clspn (claspin): Clspn<tm1(KOMP)Vlcg>/Clspn<+> PMID:36240068
- Il13ra2 (interleukin 13 receptor, alpha 2): Il13ra2<tm1Gru>/Il13ra2<tm1Gru> PMID:27629921
- Dact3 (dishevelled-binding antagonist of beta-catenin 3): Dact3<tm1.1Yegc>/Dact3<tm1.1Yegc> PMID:23580654
- Rdh13 (retinol dehydrogenase 13 (all-trans and 9-cis)): Rdh13<tm1Xuxn>/Rdh13<tm1Xuxn> PMID:22605914
- Neb (nebulin): Neb<tm2.1Chen>/Neb<tm2.1Chen> PMID:24046450
- Crp (C-reactive protein, pentraxin-related): Crp<em1Wuy>/Crp<em1Wuy> PMID:34536564
- Fah (fumarylacetoacetate hydrolase): Fah<tm1Mgo>/Fah<tm1Mgo> PMID:18598944
- Col13a1 (collagen, type XIII, alpha 1): Col13a1<tm1Pih>/Col13a1<tm1Pih> PMID:11583983
- Norad (non-coding RNA activated by DNA damage): Norad<em1Cyang>/Norad<em1Cyang> PMID:35304463
- Cd19 (CD19 antigen): Cd19<tm1Tft>/Cd19<tm1Tft> PMID:11120817
- Foxa2 (forkhead box A2): Foxa2<tm1.1Khk>/Foxa2<+> PMID:30923168
- Lta (lymphotoxin A): Lta/Tnf<tm1Eug>/Lta/Tnf<tm1Eug> PMID:10698075
- Ndnf (neuron-derived neurotrophic factor): Ndnf<em1Nou>/Ndnf<em1Nou> PMID:35051783
- Tff3 (trefoil factor 3, intestinal): Tff3<tm1Dkpy>/Tff3<tm1Dkpy> PMID:8824194
- Sspn (sarcospan): Sspn<tm1Kcam>/Sspn<tm1Kcam> PMID:22734004
- Tmem135 (transmembrane protein 135): Tmem135<fun025>/Tmem135<fun025> PMID:27863209
- Socs1 (suppressor of cytokine signaling 1): Socs1<tm1Kish>/Socs1<tm1Kish> PMID:11371356
- Klhl20 (kelch-like 20): Klhl20<Gt(XF202)Byg>/Klhl20<Gt(XF202)Byg> PMID:22511632
- Ccn1 (cellular communication network factor 1): Ccn1<tm2Lfl>/Ccn1<tm2Lfl> PMID:23508104
- Abra (actin-binding Rho activating protein): Abra<tm1Eno>/Abra<tm1Eno> PMID:19778941
- Gpr18 (G protein-coupled receptor 18): Gpr18<tm1Lex>/Gpr18<tm1Lex> PMID:26195725
- Cd55 (CD55 molecule, decay accelerating factor for complement): Cd55<tm1Mme>/Cd55<tm1Mme> PMID:17383432
- Adora2b (adenosine A2b receptor): Adora2b<tm1.1Msit>/Adora2b<tm1.1Msit> PMID:23603835
- Cd2ap (CD2-associated protein): Cd2ap<tm1Shaw>/Cd2ap<+> PMID:12764198
- Hspa5 (heat shock protein family A (Hsp70) member 5): Hspa5<tm1Aoe>/Hspa5<+> PMID:18158912
- Cr2 (complement receptor 2): Cr2<tm1Crr>/Cr2<tm1Crr> PMID:11120817
- Slc22a4 (solute carrier family 22 (organic cation transporter), member 4): Slc22a4<tm1Atsu>/Slc22a4<tm1Atsu> PMID:20224991
- Mgmt (O-6-methylguanine-DNA methyltransferase): Mgmt<tm1Lds>/Mgmt<tm1Lds> PMID:17098815
- Timp3 (tissue inhibitor of metalloproteinase 3): Timp3<tm1Osya>/Timp3<tm1Osya> PMID:16778336
- Birc5 (baculoviral IAP repeat-containing 5): Birc5<tm1Emc>/Birc5<+> PMID:12145814
- Trpv1 (transient receptor potential cation channel, subfamily V, member 1): Trpv1<tm1Jul>/Trpv1<tm1Jul> PMID:19794112
- Tmem219 (transmembrane protein 219): Tmem219<tm1(KOMP)Vlcg>/Tmem219<tm1(KOMP)Vlcg> PMID:27629921
- Gfer (growth factor, augmenter of liver regeneration): Gfer<tm1(KOMP)Mbp>/Gfer<+> PMID:25977511
- Itga1 (integrin alpha 1): Itga1<tm1Gdnr>/Itga1<tm1Gdnr> PMID:15277235
- Cntf (ciliary neurotrophic factor): Cntf<tm1Mpin>/Cntf<tm1Mpin> PMID:12843240
- Ptgs1 (prostaglandin-endoperoxide synthase 1): Ptgs1<tm1Unc>/Ptgs1<tm1Unc> PMID:10683376
- Gja5 (gap junction protein, alpha 5): Gja5<tm1Paul>/Gja5<tm1Paul> PMID:20530546
- Tnf (tumor necrosis factor): Lta/Tnf<tm1Eug>/Lta/Tnf<tm1Eug> PMID:10698075
- Il27ra (interleukin 27 receptor, alpha): Il27ra<tm1Mak>/Il27ra<tm1Mak> PMID:15004160
- Capn9 (calpain 9): Capn9<tm1Hiso>/Capn9<tm1Hiso> PMID:20686710
- Agtr2 (angiotensin II receptor, type 2): Agtr2<tm1Gsb>/Agtr2<tm1Gsb> PMID:16001071; Agtr2<tm1Gsb>/Y PMID:16001071
- Mustn1 (musculoskeletal, embryonic nuclear protein 1): Mustn1<tm1d(EUCOMM)Wtsi>/Mustn1<tm1d(EUCOMM)Wtsi> PMID:38458566
- Grm1 (glutamate receptor, metabotropic 1): Grm1<crv4>/Grm1<crv4> PMID:21356376
- Cd274 (CD274 antigen): Cd274<tm1Lpc>/Cd274<tm1Lpc> PMID:20051242
- Spp1 (secreted phosphoprotein 1): Spp1<tm1Rit>/Spp1<tm1Rit> PMID:10411681
- Arhgap21 (Rho GTPase activating protein 21): Arhgap21<Gt(RRR629)Byg>/Arhgap21<+> PMID:29212046
- Wtip (WT1 interacting protein): Wtip<Gt(XH617)Byg>/Wtip<+> PMID:35862649
- Colgalt1 (collagen beta(1-O)galactosyltransferase 1): Colgalt1<tm1.1Gpt>/Colgalt1<+> PMID:31759980
- Rab26 (RAB26, member RAS oncogene family): Rab26<em1Guwa>/Rab26<em1Guwa> PMID:29965781
- Ggnbp1 (gametogenetin binding protein 1): Ggnbp1<em1Lchao>/Ggnbp1<em1Lchao> PMID:32139124
- Colgalt2 (collagen beta(1-O)galactosyltransferase 2): Colgalt2<tm1.1Hwei>/Colgalt2<tm1.1Hwei> PMID:30355948
- Grn (granulin): Grn<tm1.1Aidi>/Grn<tm1.1Aidi> PMID:20026663
- Gt(ROSA)26Sor (gene trap ROSA 26, Philippe Soriano): Gt(ROSA)26Sor<tm407(H1/tetO-RNAi:Large)Arte>/Gt(ROSA)26Sor<+> PMID:24132234
- Dram2 (DNA-damage regulated autophagy modulator 2): Dram2<em1Jean>/Dram2<em1Jean> PMID:37691820
- Mirc33: Mirc33<tm1.1Wtsi>/Mirc33<tm1.1Wtsi> PMID:30346946
- Stub1 (STIP1 homology and U-Box containing protein 1): Stub1<tm1Cpat>/Stub1<tm1Cpat> PMID:14532117
- Gfap (glial fibrillary acidic protein): Gfap<tm1Mes>/Gfap<tm1Mes> PMID:9665584
- Ace2 (angiotensin converting enzyme 2): Ace2<tm1Pngr>/Ace2<tm1Pngr> PMID:16001071; Ace2<tm1Pngr>/Y PMID:16001071
- Tff2 (trefoil factor 2 (spasmolytic protein 1)): Tff2<tm1Tcw>/Tff2<tm1Tcw> PMID:11805131

Further genes annotated to more specific terms (127):
2500002B13Rik, Abcb10, Abi3bp, Adamtsl3, Adprs, Ahr, Aifm1, Akt1s1, Alkbh7, Ank2, Apln, Apod, Atp2a2, Becn1, Bub1b, Cacna1a, Camk2a, Camk2n1, Cand1, Casq2, Cav1, Ccdc51, Cd1d1, Cd74, Cd82,
Cdk5rap1, Cfh, Cirbil, Cirpil, Cmtm3, Cnr1, Creg1, Cst3, Dsp, Dusp14, Emd, Entpd1, F2rl1, Faim2, Fam13b, Fbxw5, Fgf2, Flt1, Gdf15, Glrx3, Gpr22, Gpx1, Gsk3b, Gsn, Hmox1,
Hrc, Hspa12a, Hspa1b, Hyou1, Il10, Inpp5f, Itgb3, Itprip, Kcnk2, Kit, Klf15, Laptm4b, Ldb3, Lims2, Lrrc25, Malat1, Map3k1, Mapk1, Mapk8, Mecp2, Mif, Mir214, Mir22, Mlip, Mrpl3,
Mtg1, Mybpc3, Mydgf, Myl2, Mylk3, Myoz2, Ndrg4, Nebl, Neil3, Nek6, Nfe2l2, Nol3, Nos2, Notch3, Nox4, Nt5e, Obscn, Pkn1, Pla2g4a, Plce1, Plin5, Plp2, Plppr5, Ppargc1a, Ppid,
Prkce, Pspn, Pten, Ptger2, Rabep2, Raf1, Rassf1, Ryr2, Sftpb, Slc8a3, Sod1, Sod3, Stat1, Stip1, Tbc1d25, Tcap, Tcf25, Tgm2, Thbd, Thbs4, Timm50, Tmbim6, Trpm2, Tsc2, Ung,
Uqcrc1, Ywhaq

Identifier: MP:0005165
Synonyms: decreased resistance to injury; increased response to injury
Parent terms: is a abnormal response to injury
Child terms with annotated genes: increased susceptibility to ischemic brain injury (36); increased response of heart to induced stress (55); increased susceptilbility to retina ischemic injury (2); increased susceptibility to hyperoxia-induced injury (3); increased susceptibility to myocardial ischemic injury (36)
